plus-end kinesin complex
Schizosaccharomyces pombe, Gene Ontology annotations

Any complex that includes a dimer of molecules from the kinesin superfamily and any associated proteins, and moves towards the plus end of a microtubule.

Identifier: GO:0005873
Parent terms: is a kinesin complex
Aspect: cellular component
Evidence codes: IPI physical interaction

Genes annotated directly (2):
- klp5 (kinesin-8 family plus-end directed microtubule motor Klp5): part of, IPI with klp6 PMID:31427431
- klp6 (kinesin-8 family plus-end directed microtubule motor Klp6): part of, IPI with klp5 PMID:31427431
